Transcription factor: Hivep3 (human immunodeficiency virus type I enhancer binding protein 3) (part 1 of 3)
Species: Mus musculus
Database: TFLink, small- and large-scale evidence

Targets (10089):
Hipk2, Zc2hc1c, Ninj1, Rnf113a1, Chchd7, Arfgap3, Cdk2ap1, Cfap58, Arf6, Cyp11a1, Aox1, Vps37a, Kdelr2, Gm10840, Phka1, Fzd7, Pax2, Prkra, Pbrm1, Pik3c2a, Arglu1, Mlf2, Nherf2, Ncstn, Elp2,
Pctp, Elob, Dmtn, Cdc42ep3, Ccnf, Ssbp1, Nin, Ngef, Cep72, Rgmb, Cnp, Arhgap42, Impdh1, Nhsl1, Anapc16, Dnah9, Inhca, Acad10, Mcmbp, Styk1, Etfb, Vwa3b, Myh14, Slc30a5, Mad2l2,
Chd2, Acaca, Tspan2, Mrpl57, Cib2, Gpr15lg, Coprs, Smad2, Tmem94, Rexo1, Ccne1, Pip5k1a, Odc1, Bloc1s1, Spaca6, Plekhg2, U2surp, Rnf14, Chl1, Notch4, Arhgap44, Stard3nl, Psd4, Pawr, Srcin1,
Gm10974, Tmem248, Fbxw17, Npdc1, Rnf146, Mapk1ip1, Vav2, Tbc1d8, Meig1, Actb, Rftn1, Dus1l, Slc12a3, Epo, Lrrc75a, Rock2, Get4, Rai1, Tanc1, Mosmo, Matr3, Srsf6, Bicc1, Hsp90aa1, Scg3,
Dctn4, Axin2, Nipa2, Arhgef7, Tuba1c, Flvcr2, Agps, Cap1, Lrrc38, Oaf, Magi1, Smarcal1, Stag3, Rtn1, Slc25a51, Dek, Wdr74, 4933406P04Rik, Dnpep, Hbegf, Per2, Dnase1l1, Noxa1, Map3k12, Ddah2,
Rnf103, Rhpn2, Cabin1, Fasn, Phldb1, Pold1, Vgf, Tmed7, Tuba1a, Acbd4, Pmepa1, Kremen1, Ccdc71, Dhx30, Mdh2, Adcy3, Ntrk3, Cnot9, Adamtsl5, Ctsc, Nav1, Eral1, Cracr2b, Als2, Itgb3bp,
Casp3, G430095P16Rik, Pip4k2c, Tmem208, Synm, Cnst, Ncoa1, Mtco2, Arhgef39, Klf7, Fgd5, Pard3, Nfat5, Emilin2, Pcif1, Scfd1, Pnp, Atp13a2, Klhdc8b, Sac3d1, Invs, Pald1, Stip1, Primpol, Azin2,
Nasp, Scarf2, Dennd10, Echdc3, Sun2, Cnksr2, Atp13a1, Kbtbd12, Erbb2, Farp1, Ola1, Otud1, Dmac2l, Chrnb1, Txndc17, Dnajc22, Manf, Rundc3b, Gpr12, Smndc1, Bahd1, Lamp2, Mrps6, Rpl36a, Batf3,
Flna, Rufy4, Cebpd, Gas2l1, Max, Gm42957, Pla2g12a, Efemp2, C1qtnf6, Pml, Nelfe, Lhpp, Gabarapl1, Lysmd3, Dag1, Liph, Ropn1l, Bcr, Gm11175, Urm1, Epha1, Tpr, Cenpa, Mylip, Tmem184c,
Pign, Arhgap39, Phf1, Cfap184, Fbxo17, Rps6kl1, Sidt2, Rfesd, Mast4, Atp6v1c1, Agtpbp1, Cbx6, Siah1a, Prdx1, Copa, Riiad1, Coq7, Ccni, Ppp1r16b, Fcgr3, Hoxa7, Ppm1b, Tprkb, Btg1, Hpf1,
Zfp771, Leng8, She, Decr2, Scarb1, Secisbp2, Ece1, Topbp1, Tomm22, Kbtbd7, Mrtfa, Flywch1, Sgcb, Rbm20, Coq10b, Gmeb2, Rnf207, Smarca4, Mindy2, Igsf8, Tex30, Cgn, Dnah11, Plpbp, Klk10,
Eps15l1, Gm10719, Mfap5, Tpst2, Rab27a, Smagp, Cxcl16, Gys1, Gm2a, Ddx6, Slc35f5, Tnfaip3, Ddx3y, Lin52, Zdhhc18, Bnip3l, Cdkn2d, Adam10, Rala, Mtcl1, Zmiz2, Hbs1l, Ptch1, Letm1, Dazap1,
Eid2, Pank4, Ric8b, Lpar1, Ebna1bp2, H2bc4, Srp14, Utp4, Tomm40, Nup88, Reps2, Ndrg2, Dnaaf1, Odad1, Prkd1, Ubiad1, Ssrp1, Tent4a, Lnpep, Rnaset2a, Slc71a2, Zfp12, Tsc22d2, Irak3, Gadd45a,
Cox5b, Dpysl2, Sp1, Fkbp9, Mcl1, Ip6k2, Nfil3, Zfp688, Gpr157, Dop1b, Dgat1, Ska2, Gstm4, Vrk1, Arsg, Mrps24, Cox20, Plpp2, Pnpla8, Uevld, Exoc6, Slc9b2, Baiap2, Nck1, Scn2a,
Ecm1, Ica1l, Dusp11, Psmd14, Gars1, Yars1, Mafg, Tm7sf3, Aacs, Tmem120a, Dpf1, Brpf1, Grin1, Zrsr2-ps1, Pag1, Mtarc1, Zfp513, Coq2, Cog3, Myl4, Trnt1, Thsd1, Ptger3, Hadhb, Sdk1,
Ttc39b, Slx4ip, Syne3, Usp28, Tm9sf4, Rhobtb1, Mei4, Birc3, Myo1c, H2ac25, Rpl3, Ssr1, Atrnl1, Cidea, Gm21738, Pfkfb3, Osbp, Pigw, Gtf2h2, Mtmr14, Ppard, E4f1, Appbp2, Mynn, Scn9a,
St3gal5, Clba1, Tmem120b, Ubap1, Ftl1, Cdip1, Pgap4, Thra, Mrps11, Map2k5, Polr1e, Zfp750, Plgrkt, Klf9, Fars2, Creb3l2, Coro1a, Zfp422, Cdk10, Pwwp3a, Gm20695, Sulf2, Pgk1, Yap1, Vps26c,
Usp47, Gm29394, Snai1, Dchs1, Gabpb2, Atg16l2, Arl6, Fez2, Gdi1, Foxred2, Nmnat3, Ap2m1, Dnajc6, Nemp1, Lyst, L3mbtl4, Scx, Rsph9, Hk1, Kifc5b, Thoc3, Rgs19, Grem1, Pot1b, Dclre1a,
Mgmt, Sfxn1, Lsm10, Fgf18, Yme1l1, Inka2, Pigq, Sde2, Gna13, Dnaja2, Tubgcp5, Atp12a, Chrnb4, Maco1, Sned1, Id3, Ruvbl1, Cul1, Ppp6r1, Rnpep, Stau2, Cdk17, Ntf5, Acadsb, Ccdc157,
Igdcc3, Mrm2, Arid4a, Fbxo8, Eif5a, Uimc1, Zdbf2, Cfap299, B3galnt2, Cirbp, Mark1, Pyy, Pdrg1, Slc60a2b, Trim3, Kcnk12, Serinc3, Elac1, Tprg1l, Ulk3, Cdr2l, Tssk6, Mterf1a, Map4k3, Kdf1,
Lamp1, Mterf3, Itga4, Bcam, Aip, Zfp346, Azi2, Yif1b, Cryge, Ficd, Spint1, Rims3, Kcnt1, Zfp335, Ms4a13, Hspa1l, Hnrnpab, Mff, Babam2, Fam131a, Vegfc, Ergic3, Thbs4, Pagr1b, Brme1,
Zfp266, Art5, Nktr, Snrpe, Il17rd, Plcd3, Kcnq1, Dennd1a, Hspa1b, Actr3b, Cntnap5c, Cavin3, Ascl2, Limk1, Vpreb1a, Txndc16, Spcs1, Anks1, Stk36, Ntn3, Noazfp, Dusp15, Lims2, Wdr77, Hsd17b8,
Mbtd1, Fcho2, Sdcbp2, Ptcd2, Hsp90b1, Htatip2, Tmcc3, Neu1, Cdc34, Tcea3, Hunk, Dhodh, Osbpl5, Pdcl3, Timm29, Ogdhl, Mvb12b, Tmem205, Hmgb2, Tent5b, Ahrr, Cfap251, Eif4ebp2, Zmym3, Rps8,
Mmp2, Slc35f3, Vps28, Tmem183a, Ptrh2, Hmgcs1, Nlk, Pik3r2, Hadha, Zfp935, Gm9903, Mars2, Robo2, Ergic1, Tprn, Nrxn1, Exosc5, Cycs, Crhr1, Arhgap28, Nxn, Ildr1, Zim1, Homer3, Epha2,
Spire2, 2310061I04Rik, Lrrc34, Ccdc14, Ccnk, Ints4, Mcub, Nrg2, Fbxo33, Mgat4a, Zfp40, Ly6k, Gcat, Nudt3, Ccdc73, Flot2, Mt3, Atp6v1a, Them5, Trub2, Mansc1, Rsph3b, Slc22a21, Snx30, Lamb1,
Tut7, Dynlrb1, Ccdc61, Atp7a, Brca1, Pak1ip1, Chd8, 9430097D07Rik, Iqank1, Pgs1, Ywhae, Elk3, Ubxn11, Nit1, Sprr1a, Anxa4, Phlda2, Pik3r4, Evpl, Lrrc57, Cdc7, Palm, Tmub1, Fsip2l, Shox2,
Lrrn4, Stx3, Mycbp, Mical1, Chchd5, Zmynd12, Mapt, Apba2, Mex3d, Spc25, Ppig, Bcat2, Cercam, Nf1, Slc19a3, Smarcd2, Acp3, Mrpl38, Rnf40, Gapvd1, Sf1, Surf6, Snn, Ccdc159, Zfp280d,
Slc1a1, Cmtm7, Gm5134, Xtbd1, Gata5, Fah, Ublcp1, Zfp467, Tulp3, N4bp2, Mpzl1, Rps15, Cacnb1, Plxnb1, Schip1, Akr1b8, Ice2, Lman1, Gpbp1, Zfp326, Lrpprc, Proca1, Cd40, Mt4, Osgep,
Atp6v0e, Pgm1, Arhgap27, Gm21992, Klk14, Zbtb38, Rpusd3, Zfyve16, Ptprn, Gtf3c4, Rps2, Hbp1, Mtss1, Vkorc1, Cadm3, Optc, Dnal4, Mapk9, Wipf2, Scly, Kctd1, Kbtbd8, Adgrb2, Kcnab1, Tox3,
Myl9, Tmem184b, Skic3, Usp10, Smg9, Zfp275, Maip1, Rbms1, Gng5, Serpinb6a, Ube2d2a, Cd2bp2, Il4ra, Bcl10, Ddhd2, Itga6, Aldh3a2, Prdx3, Csf3, Pcyox1l, Sh3yl1, Loxl3, Ctsb, Sh3bp4, Phtf1,
Prkcsh, Farsb, Pdlim5, Sod2, Ehmt2, Fam53a, Pomt1, Nqo2, Ropn1, Snapc3, Mocos, Glg1, Tigd3, Nipal1, Osbp2, Picalm, Nxpe3, Clpx, Tmem229a, Rab25, Tarbp1, Itsn1, Cdk14, Fgfr3, Tex46,
Siah2, Zfp395, Igsf9b, Dhps, Prpf8, Cyp39a1, Gm26920, Ssh1, Rragc, Nars1, Rapgef4, Slc39a11, Thap3, Atp5f1d, Gpi1, Sap30l, Plod1, Grb2, Cldn7, Wars1, Tcof1, Pou4f2, Slc25a4, Tekt2, Gng10,
Sarnp, Cabcoco1, Rbp7, Fam98b, Ubtd1, Arhgap32, Tedc1, Nkiras2, Ifitm7, Zbtb32, Msi1, Cers4, Atp8a2, Nrg4, Ube2j2, Casp8ap2, Slc25a15, Cped1, Zkscan2, Abtb3, Lcp1, Nans, Cct2, Adamts1, Sec31a,
Commd6, Gdf7, Gatc, Ppme1, Ppil6, Rcan1, Pbx4, Vps29, Tshr, Psd3, Heatr3, Npr3, Irx1, Frat1, Tmem63a, Pabpn1, Epha4, Mfhas1, Tph1, Aloxe3, Pcmtd1, Eif2s2, Fbxl4, Hsdl2, Lmna,
Plppr3, Cd44, Abhd2, Camk1d, Dgke, Ramp1, Nme7, Acaa1a, Golga7, Gm13283, Tnrc6a, Otop3, Speg, Sh3gl1, Mob3a, Colec12, Naa38, Atl2, Rab18, Cep78, Ap1m1, Cep68, Pcdh1, Top3b, Smurf1,
Phf23, Wars2, Psma2, Tbxa2r, Pigp, Stkld1, Sox12, Pomt2, Aen, Pan3, Hsf2, Sltm, S1pr5, Idh1, Tdrp, Thoc7, Sirt2, Erlin2, Wdcp, Tmem217b, Irf6, Tipin, Ephb4, Tmeff2, Blmh,
Rest, Myo1b, Dok1, Npepl1, Shcbp1l, Lypd6b, Prtn3, H2ac11, Mpdu1, Sema3e, Sun1, Dgkz, Tfb2m, Hcn3, Kcnn1, AU018091, Sptssa, Stx1a, Tnfsf12, Zfp598, Adipor2, Nxt2, Plpp6, Tmem220, Zbtb12,
Dock1, Fkbp5, Cntnap5b, Gm266, Snx10, Zfp60, Dnph1, Cdc42se1, Ints6, Sars1, Chmp1b2, Sclt1, Mnd1, Clpp, Lyg1, Zfp871, Prkab1, Acin1, Gins1, Fam3a, Lrfn1, Slc9a8, Ttc3, H3c1, Gm10642,
Nt5m, Sez6l2, Klf8, Wdr26, Bckdhb, Fkbp1a, Zc2hc1a, Dcaf10, Hs3st3a1, Maml3, Atp2a3, Negr1, Wdr5, Spic, Ocln, Rnf187, Pear1, Eif4e3, Map4, Rpl27, Tbc1d31, Paqr3, Bcl2l1, Phka2, Slc35b1,
Ppp1ca, Zfp638, Rgs22, Shisa3, Plcb4, Atp4a, Klhl25, Psmb6, Erbin, Clic3, Gmfg, Traf3ip2, Tjp2, Arhgdig, Slx1b, Cacnb3, Mgat1, Hnrnpll, Dnajc14, A930002H24Rik, Zbtb6, Pik3cb, Pomp, Trim68, Cpsf7,
Gzf1, Timm8b, Xkr8, Ikzf5, Med18, Rassf2, Pym1, Arpp19, Lrig2, Rab24, Rasl2-9, Arhgef10l, Rdh5, Acbd5, Mtf1, Vps18, Styx, Plag1, Rnf126, Faah, Mkks, Ap3m1, Yif1a, Rnf2, Snx15,
Plcxd2, Lmtk3, Ca8, Fpgt, Etv6, Mtrf1l, Drd2, Ascc1, Tbp, Nme1, 2700049A03Rik, Ptpn12, Arl2bp, Tbc1d22a, Ppat, Slit2, Cpped1, Rpl39, Rmi1, Emc7, Agpat3, Tnfaip1, Wiz, Rpsa, Gapdh,
Bhlha15, Fbxo46, Kif26a, Kif13b, Ttc14, Gdf3, Rasl11a, Pisd, Thop1, Lix1l, Ica1, Trmt112, Mfsd1, Hs3st6, Insig2, Hypk, Lrrc8b, Gdf9, Nckap1, Rb1, Gpr146, P4hb, Pex6, Cnnm3, Trappc2,
Kif2c, Klf11, Meioc, Arl10, Zfp384, Itln1, Gsn, Bsdc1, Cfap91, Rnasek, Zfp641, Fchsd2, Rhbdf2, Acot9, Inpp4a, Plk2, Phf13, Gtf3c3, Cdk5, Zfp689, Grtp1, Man2a1, Abracl, Ccdc17, Cables2,
Dis3l2, Brsk1, Frat2, Fzr1, Paxip1, Cln6, Sesn1, 2810408A11Rik, Ugt1a6b, Gm9936, Higd2a, Uxs1, Ipo13, Crybg1, Spata31d1d, Lfng, Kin, Ift20, Pcolce, Rab26, Drc5, Nat9, Zmynd11, Baz1b, Wnt9a,
Sh3pxd2a, Cdhr18, Kansl1l, Tcf4, Metap1d, Mafa, Nkx2-2, Ulk1, Ugdh, Nr1d2, Ppt1, Ginm1, Bad, Mavs, Parp3, Rc3h2, Ttn, Rassf8, Arl15, Dclk1, Pyroxd1, Tnfrsf23, Eif1ax, Lmbrd2, Nkx2-9,
Mbd6, Ugcg, Capza2, Ino80, Rspo4, Rnh1, Zcchc7, Gm43720, B9d2, Exoc1, Abhd17a, Lamtor1, Cd200, Msx3, Coasy, Ddx24, Slc25a28, Large2, Acd, Smg7, Hsbp1, Cdk13, Arid3c, Derl3, Fosl2,
Tdh, Pknox1, Klf16, Ovca2, Dact1, Dlx1, Zfp296, Emx2, Cd81, Rhd, Rab9, Aif1l, Casp2, Trmt10a, Abcf2, Tapbp, Cep63, Gna15, Plekhb2, Glb1l2, Tgfb1, Ndufb5, Stk3, Nrg1, Plp2,
Rnf208, Ube4a, Bmpr1a, Stt3a, Rbm8a, Wfikkn2, Ier2, Dcp2, Gtf2i, Usp37, Dnah7c, Rbpms2, Puf60, Malt1, Sub1, Rps6kc1, Nup210, Nes, Matn3, Trappc2l, Glcci1, Nr2c1, Slc35g2, Hnrnpc, Chrm1,
Pgm2l1, Lamc2, Cnot2, Eif2s3x, Rfc1, Sh2b1, Eif3e, Mycl, Srrd, Gm26620, Piwil4, Sycp3, Arpc3, Trap1, Gabrd, Ccdc150, Rrp9, Enox2, Heatr6, Ap3s2, Gpha2, Zfp62, Ddx31, Tmem63b, Znhit6,
Myo19, Ndfip2, Slc3a2, Tchp, Brip1, Acsl3, Nrarp, Aebp2, Rnf138, Napg, Naa40, Strn3, Tyro3, Top6bl, Ssc4d, Steap1, Tle5, Nadsyn1, Rpl9, Adsl, Farp2, Txn2, Habp4, Mindy1, Otud3,
Rab3ip, Gm20532, Cggbp1, Krtap13-21, Anxa3, Esrrb, Poln, Eva1c, B4galt5, Atp11c, Slc60a1, Xntrpc, Gltp, Hirip3, Ghdc, Jdp2, Ldaf1, Cdt1, Zfp646, Myl6, Gnb2, Dusp10, Fnip2, Uqcrb, Tmem267,
Gabpa, Med4, Cplx1, Inha, Prdx6, Pmis2, Stam2, Gli3, Pdcd10, Gstp3, Srp19, Rnf25, Bok, Txnrd2, Ndufa6, Rnf34, Zcchc4, Rfk, Ppara, Copb1, Cmc1, Stard9, Zfp672, Abt1, Foxe1,
Ift25, Elk4, Mturn, Rock1, Zfp593, Eif3m, Col6a2, Cox4i1, Glrx5, Svip, Ipo7, Tuba1b, Tdrd5, Ogfrl1, Lipa, Kctd21, Cfap300, Lysmd4, Zfp558, Blzf1, Etnppl, Cldnd1, Ca12, Tnip1, Bud13,
Kifbp, Mark2, Bcar3, Rabgef1, Btbd1, Lrrc46, Sec14l4, Prkx, Gpat4, Gngt2, Rfx3, Prickle1, Aup1, Tcf15, Gpatch2l, Snap91, Msmo1, Inpp5k, Abcc1, Slc7a1, Fam117a, Rcbtb1, Slc2a5, Stk4, Zfp740,
Ehbp1, Glod4, Rell2, Mafb, Fam20b, Nup37, Sdhc, Ca13, Aasdhppt, Capn10, Kcnq3, Nsun5, Trip12, Med12, Akt1, Dhfr, Midn, Kif5c, Fignl1, Ctdnep1, Dapk1, Pnma2, Kif19a, Eif6, Phlpp2,
Sf3b2, Myh10, Saxo6, Slc1a2, Zfp69, Ist1, Abcb4, Tent5a, Asb15, Pus7, Marcks, P2ry1, Agap1, Sort1, Prep, Irf9, Uqcrc1, Ddx19b, Numbl, Nudt1, Tulp1, Atp6ap1, Chmp3, Eloa, Zcwpw1,
Cse1l, Pip4p1, Cinp, Unc5d, Teddm2, Lrrc1, Cenph, Nkapl, Mapk8ip1, Stx5a, Eps15, Gm27029, 1700056E22Rik, Snx18, Tec, Exosc1, Trio, Adgrl1, Cnnm2, Nkain1, Mogs, Cyria, Frmd6, Zfp707, Ebf3,
Svep1, Slc67a2, Tspoap1, Kcnh8, Tgds, Sdhb, Ccdc184, Thbd, 2210016L21Rik, Imp4, Gmcl1, Dnajb9, Pms2, Taf5, Pacs1, Ppm1k, Deaf1, Map3k9, Tmem79, Cdc42bpb, Pth1r, Smc4, Cdkn2aip, Chst13, Msn,
Txn1, Ndufv2, Gid8, Hspa12b, Timm13, Tob2, Tubb2b, Dync1li1, Paics, Adprs, Draxin, Rufy2, Apold1, Minar1, Tnfaip8l1, Ccdc110, Timp3, Nipsnap3b, Tmem39b, H60b, Tinagl1, Arhgef11, Mobp, Dcbld1, Pole3,
Plcd1, Map2k7, Ate1, Rnf115, Gprc5a, Cox19, Prr14l, Eml5, Hace1, Cpt2, Xpa, Cdc26, Cenpc1, Rrbp1, Herc3, Lamtor3, Dpy19l1, Clptm1, Gng13, Prkar1a, Klhl11, F3, Kdm4a, Sike1, Fads3,
Plagl1, Syngr4, Klf4, Tmem74, Prima1, Dnajc9, Mtx1, Adam15, Rabggta, Zfp143, Hacd1, Slc39a13, Tube1, Ptgr1, Cyld, Prkar1b, Ap4b1, Ckap2, Armh3, Sntg2, Tnpo1, Ap1g1, Tmem135, Rpl32, Nek11,
Rttn, Homez, Phyhd1, Sowahb, Pard3b, Sh3glb1, Gm20449, Ap5z1, Eef1g, Pcbd2, Rps14, Rps7, Lclat1, Lsm14a, Usp33, Cmtm4, Tcl1, Pccb, Tesk1, Fdx2, Tlr5, Zfp512, Mpdz, Skil, Ubp1,
Acap2, Ptprn2, Cacng4, Vgll4, Anapc15, Setd1a, Cacna1a, Spaca9, Lifr, Mia3, Rab40b, Cited4, Als2cl, Fam216a, Gramd1c, Myo5b, Neurl2, Tmem45a, Ttc22, Wdr36, Ptcd3, Id2, Stard4, Gsc, Cdc42bpg,
Stradb, Ndufv3, Xrcc3, Slc13a2, Zfp791, Zfp853, Mms22l, Ago4, Mettl9, Slc2a1, Dcph1, Akap12, Gpr63, Tns3, Hivep1, Fmn2, Agrn, Mettl1, Pds5a, Luc7l2, Cfap119, Fzd4, Cdk18, Mesd, Alg3,
Xpo5, Yrdc, Gtf2e1, Ankrd50, Pogk, Fzd9, Snrnp35, Phc3, Lzts1, Dab2ip, Arsa, Cluh, Cr2, Copb2, Celsr1, Mcfd2, Lpar5, Rapgef3, Tank, Rpl41, Baiap2l1, Tgfa, Dsc3, Dnajc1, Ubap2l,
Cox17, Ezr, Zbtb11, Sik1, Slc41a3, Slbp, Rnf111, Ofd1, Rpp14, Zranb3, Sema6d, Dlk1, Tial1, Vmn1r4, Clpb, Kif21a, Atn1, Cltc, Impact, Pfkfb2, Napepld, Magee2, Tti2, Sdhaf3, Trpv3,
Tex26, Gja5, Tlk2, Cysrt1, Elovl4, Cemip2, Tmx1, Cdca7, Chrna9, Plekhb1, Ctdsp1, Il17ra, Tnk1, Tmf1, Otop1, Mtnd1, Calm1, Zfp760, Cenpn, Ahcyl1, Scaf4, Gnpat, Skida1, Etfrf1, Cenpv,
Zscan5b, Dpy30, Tmc3, Polr1a, Fanci, Tbc1d19, Tmem54, Fam169a, Gk, Cep131, Mxd4, Golim4, Pea15a, Slc72a1, Fbxo5, Faim, Ptpn3, Mmut, Cfap410, Pigc, Coa6, Tmem143, Anks3, Trim25, E130114P18Rik,
Col13a1, Faap20, Slc16a1, Usp46, Clhc1, Srcap, Mcm2, Rptor, Atat1, Dxo, Abtb2, Ormdl3, Gabbr1, Ctif, Gm10718, Znrf2, Bhlhe41, Nutm1, Sf3a1, Eef1a1, H2-K1, Sh3bgrl2, Rpl6, Sephs1, Spata7,
Rnf215, Polr2i, Sox6, Capzb, Trex1, Prepl, Wwc2, Washc4, Lrp5, Bcl2l13, Srebf2, Mal2, Echdc1, Mms19, Sec24a, Zkscan3, 4921513I03Rik, Slf2, Dlg4, Apex1, Ccnd2, Rhoc, Ubqln2, Cmpk1, Ankfy1,
Sgms1, Pgd, Rab5a, Lrrc78, Unc13d, Rasd2, Lrch3, Lgi2, Npffr1, Cct7, Wdr45b, Snapc5, Napa, Eml2, Dusp5, Blcap, Cd160, Crlf2, Arid1a, Nop14, Uqcc5, Ifitm6, Adtrp, Lmnb1, Borcs5,
Srebf1, Dpp3, Lgals3, Rgs17, Hdac10, Arv1, Nptx2, Uqcrq, Cops6, Ctnnd1, Rhbdd3, Slc10a3, Ptms, Xrra1, Clcn3, Ing5, Kctd5, Snx5, Sptan1, Capns1, Pdss2, Snrnp48, Dhx37, Ptprz1, Fam72a,
Ube3a, Brd1, Ldlrad4, Cblb, Wdr38, Filip1, Qtrt1, Zcchc17, 6430550D23Rik, Epb41l2, Vhl, Nlrx1, Mkrn1, Gtpbp6, Ksr2, Bloc1s5, Kdm4c, Ttc38, Gns, Cdc27, Armcx5, Gna12, Zbed3, Sox7, Acp1,
Ep400, Npcd, Rac1, Ncam1, Syde1, Crip2, Plekho1, Orai2, Pld5, Zcchc14, Tubb5, Carns1, Fut4, Cenpo, Hcfc1, Kiaa1522, Map1a, Vps37d, F2r, Obsl1, Scube2, Unc119b, Zfand4, Ppp1r21, Hif1a,
Pex19, Zbtb44, Slc28a3, Drg2, Psmc5, Maged2, Rapgef6, Abhd16a, Pex11a, Fbxo48, Map4k4, Septin10, Rex1bd, Nfkbie, Cldn4, Kcnk5, Anxa7, Arhgap20, Fam227b, Pabir1, Zdhhc13, Ercc2, Col22a1, Ocel1, Cmc2,
Ptger4, Cpne3, Cimap2, Mapk7, Net1, Fance, Sco1, Odad4, Mapkap1, Nelfb, Tmem191, Taldo1, Tfeb, Slc34a2, Scrib, Supt20, Ifi35, Ptpn9, Cdr2, Rpl18a, 6430548M08Rik, Cfap20, Cmtm6, Patl1, Noc3l,
Rps21, Chmp6, Ajuba, Rasa2, Plxnc1, Wwp1, Ntmt1, Foxd2, Mvd, Ccbe1, Lrrn2, Ltn1, Birc5, Lztfl1, Thap1, Dnai1, Chst5, Zdhhc23, Plekhg1, Riok2, Herpud1, Lrrc73, Cep152, Zbtb16, Snx29,
Selenoo, Hibadh, Rpap2, Dmap1, Itga9, Arap1, Tnk2, Rsbn1, Rbm19, Sipa1, Mtmr6, Ddx42, Sumf2, Snx2, Cog5, Svop, Epha7, Sv2c, Sorl1, Klf5, Tsr1, Dhcr24, 4930519P11Rik, Gmppb, Krabd3,
Tmtc2, S100a1, Madd, Mast1, Iars1, Ankrd10, Rcor3, Crxos, Asphd2, Brms1l, Adcy2, Dnaja3, Wdr12, Jak2, Bin2, Clcc1, Pik3r6, Rmp64, Fuca1, Srrm1, Acads, Fryl, Pycr3, Scoc, Ranbp17,
Arhgef16, Psmc6, Cic, Nfya, Inpp5b, Ube2d3, Tmem151a, Rims2, Npnt, Ube2q2, Fh1, Akt2, Shprh, Fxr1, Rab6a, Irf1, Sh3kbp1, BC024978, Cep85l, Batf2, Scrn3, Cbarp, Usp22, Isca2, Sft2d2,
Lgi4, Dcun1d5, Vps35, Mypop, Acss2, Bmp6, Mysm1, Sart1, Sult4a1, Kbtbd4, Rhod, Tax1bp3, Hebp2, Tbrg4, Cep95, Atxn2l, Inafm1, D930048N14Rik, Camkmt, Zfp426, Rell1, Sh3gl3, Cby1, Eif5b, Grm7,
Spef1l, Taf3, Ube2m, Bop1, Recql4, Syk, Osbpl11, Mrps17, Slc18b1, Rad52, Akt1s1, Togaram1, Mettl25b, Grina, Fzd10, Prkd2, Shoc2, Rcn1, Them6, Tctn1, Alk, Dysf, Stoml1, Zp1, Tmem192,
B3gnt7, Kansl1, Trappc2b, Ak6, Mark4, Dock4, Tmem234, Ak1, Ggcx, Plscr3, Pygo2, Cyfip1, Hps5, Mical2, Rce1, Snta1, Fbxo36, Slc36a4, Atp1a1, Retreg1, Fbxo32, Afg3l1, Etv1, Uqcc4, Aldh3b1,
Trp53tg5, Fmn1, Pafah1b2, Fubp1, Dbil5, Tox4, Prrg1, Kcnc3, Sestd1, Paip2, Pelp1, Zcchc8, Irf4, Kcna4, Ubr7, Bpifb5, Snx4, Pycr1, Gabrb2, Lsm7, Lrrc37, Ddx25, Hyal2, Fam120b, Itgb1bp1,
Tsku, Arpc5, Prdm4, H2az2, Zfpm1, Ppp1r13b, Alkbh3, Cndp2, Zmpste24, B4galt1, Ykt6, Klhl7, Trp53bp2, Nedd9, Pcsk4, Stambp, Ttc39c, Tssc4, Pmm2, Mrpl21, Lefty1, Mpv17, Nfu1, Ubn1, Tpm2,
Arhgap18, Hsf4, Scn3b, Kcnq2, Tmem266, Map2k2, Slco4a1, Ddb2, Tbc1d4, Prss23, Ddx18, Septin2, Jph3, Fis1, Fbxo10, Elovl6, Atp2b4, Pcna, Dcaf12, Adrm1, Aff1, Ripor3, Taf15, Ercc6l, Bend5,
Arpc4, Mzt1, Npr1, Serinc5, Rnf170, Slc25a16, Rfc2, Fgfr1, Galnt11, Ncoa7, Ankrd24, H2ac18, Synpo, Slc16a12, Nabp1, Echs1, Prpsap2, Pitpnc1, Dnd1, Mia2, Glmp, Elof1, Usp43, Sema4b, Zbtb26,
Otud5, Slco2a1, Ubl4a, Fancm, Kcnmb4, Zfyve19, Far1, Cand2, Arhgap12, Fam110b, Hps4, Aldoa, Pigf, Pik3r5, Gm28047, Cd59b, Cdc42ep2, Tor1aip2, Alox12e, Mroh6, Rpl15, Atp6v0a2, Snx25, Hs3st3b1, Foxp4,
Klhl12, Yipf5, Gm20537, Hmgxb4, Esyt2, Zfp623, Dnai7, Tnfrsf25, Rpl10a, Sdf2l1, Chi3l1, Edem3, Otub2, Col11a2, Pdap1, Wdr25, Pold4, Nol9, Col15a1, Adora2b, Kctd12, Ncoa4, Pxmp4, Terf2, Cox7a2l,
Ostm1, Rab6b, Thnsl1, Ebf2, Zfp961, Zfp213, Entpd2, Pakap, Cep192, Adck5, Rcc2, Luc7l3, 4933428G20Rik, Ankrd13a, Hmx3, Slc22a15, Larp1b, Thg1l, Susd2, Tars3, Zmynd15, Alms1, Ccdc180, Tbx1, Cnr1,
Incenp, Dyrk1a, 4930404H24Rik, Atg3, Zfp800, Atg2a, Ror2, Gpr45, Zfand2b, Ptpn2, Pheta1, Washc1, Srrt, Mrpl32, Pglyrp1, Rnasel, Krt13, Lta4h, Sack1h, Slc4a2, Hinfp, Gng8, Ugt8a, Abcg1, Swap70,
Trim45, Hyal3, Ing2, Chchd3, Amdhd1, Heyl, Eeig2, Tdrd3, Nanos1, Slc7a6, Urah, Ctxn1, Lrrc61, Capn7, Aldh2, Gna11, Nkx6-1, Nsd1, Ptp4a3, Pskh1, Pts, Tsacc, Chchd10, Mitf, Git2,
Ctbs, Wbp2, Spout1, Gyg1, Reep2, Rnd2, Zfp449, Atg2b, Pard6b, Gm10190, Brox, Zfp512b, Ubtd2, Entrep1, Polr2m, Zfp263, Tbpl1, Gpr75, Ppp1r12a, Bcar1, Olig3, Tmbim6, Espl1, Fbxl12, Ipo9,
Fdps, Gm5468, Rbm45, Cuedc2, Pde10a, Nfkb1, Bud23, Cep120, Tm6sf1, Cct5, Pou2f1, Prmt8, Selenos, Irs1, Traf4, Dio3, L3mbtl2, Gm27021, Cacna2d3, Aldh18a1, Pole4, Cebpzos, Itgav, Hebp1, Tmem43,
Gm5464, Errfi1, Gm7008, Podn, Clcn5, Kdm5b, Rabep2, Gatad2a, Apmap, Tead2, Ralbp1, Izumo4, Rps27a, Nxph3, Ralgapa2, Taf6, Lins1, Ptpn21, Has3, Susd4, Zyg11a, Dusp3, Ihh, Usp29, Efnb3,
Jarid2, Mrpl1, Slc66a2, Gls, Itpripl2, Vti1b, Hes2, Lrrn1, Il17rc, Ankrd28, Arhgef26, Scn4b, Dnajc11, Mapk1ip1l, Spint2, Ndrg1, Taf8, Gm9776, Mx1, Ddx41, Gjb1, Trpc4ap, Parpbp, Naxd, Syt2,
Ccnq, Brd2, Vav1, Rab3gap1, Cypt4, Pax5, Grid2ip, Tmem170b, Otud7b, Cstad, Mthfd2l, Tnip2, Dnmt3a, Rgma, Irf8, Haus1, Tex14, Slc4a3, Slc39a1, Armc2, Prdm1, Gck, Sema3b, Nek6, H6pd,
Sgk1, Marchf9, Arhgef25, Mrps7, Sugct, Aak1, Tfr2, Kif3c, Phkb, Arhgef37, Desi2, B4galt2, Gprc5b, Sec63, Acat1, Uri1, Ndufv1, Rnaseh1, Tor2a, Nob1, Zfp410, Bccip, Clasrp, Ripor1, Gm42791,
Klhl36, Unc119, 4930558K02Rik, Tsen2, Tars1, Pitx3, Tbc1d10c, Slc4a4, Spg7, Nat2, Pdp2, Ccdc134, Nufip2, Phf2, Cdh11, Rps26, Ahnak, Pdia4, Nbea, Gm49486, Avpr1b, Bag1, Tmem163, Uhmk1, Ubxn8,
Cpne5, Rprd2, Rsrc2, Dscc1, Rundc1, Nkx2-3, Tmem39a, Grsf1, Id4, Adss1, Tsen34, Stat5a, Rab42, Degs2, Col16a1, Hivep3, Anks6, Slc9a3, Psen1, Mdfi, Serpinb5, Dlst, Slk, Birc2, Fndc3b,
Poll, Lrriq1, Asphd1, Orc6, Dclk2, Trpv4, Actn1, Clasp1, Cnpy1, Zdhhc7, Pif1, Spa17, Ntaq1, Sphk1, Olfm1, Zdhhc3, Adnp, Zfp846, Gcgr, Pnpla2, Fndc4, Ccdc92, Haus8, Trim6, Il17rb,
Lig4, Cd55, Sema4g, Stimate, Naga, Pdgfc, Sqle, Oaz1, Mier3, Rsu1, Eef1akmt1, Cfap61, Dtl, Gtpbp10, Arhgap10, Ube2b, Mettl14, Tmem40, Exph5, Prrc2a, Apcdd1, Naa60, Pbld2, Donson, Fbxw9,
Map6, Hnrnpm, Idh3a, Kiaa0100, Nsmf, Fam117b, Gopc, Acap3, Mettl15, Fam98c, Parp2, Marchf2, Txnip, Gk5, Dgcr6, Zfp114, Ttll10, Alg9, Ptbp3, Ctsa, Fhl2, Abcd3, Nptxr, Zfx, Klhdc1,
Gcsh, Neurl4, Tgfbr2, Notum, Rpa1, Nfkb2, Khdrbs1, Mxra7, Esrp2, Mrps5, Phlpp1, Tbc1d2, Tpk1, Dnajc17, Etv3, Myo6, Npy4r, Rrm1, Pgm3, Sptbn1, Nacc2, Armc8, Agbl5, Orc1, Slc45a3,
Pfkfb4, Etv5, Foxo6, Smap2, Rad50, Ptgfr, Bcl3, Iba57, Insl6, Acadm, Tbl1xr1, Exoc3, Cdh10, Ticrr, Bin3, Mroh8, Pik3r3, Pabpc4, Cfl1, Plch2, Hnf4a, Lypd1, Chdh, Wdr59, Cers2,
Retreg2, Cr1l, Sertad3, Foxf2, Cenpi, Washc5, Efna3, Ubr1, Shisa4, Wrn, Amn1, H2az1, Arl5b, Ankib1, Dhcr7, Btbd9, Fkbp4, Nek1, Ramp3, Dapp1, Ppm1m, Rbm7, Fcsk, Prkaa2, Cdc25a,
Kndc1, Ethe1, Usp36, Ankrd16, Zc3h12d, Agtr1b, Katnal1, Nek2, Phospho1, Mthfr, Crip1, Zfp568, Hook3, Mapk15, Fam221b, Opa1, Sgce, C1qtnf4, Pigyl, Kif1b, Nrxn2, Gjc1, Ints5, Aasdh, Gnpnat1,
Tenm4, Mex3a, Eif3g, Gamt, Wfikkn1, Abitram, Sbf2, Ttl, Pdk3, Tmco6, Rnf38, Gstm1, Eif1ad7, Ier3ip1, Eif4e1b, Camta1, Cdan1, Spindoc, Lama2, Hacl1, Scarb2, Ap4m1, Mbd2, Zfand2a, Slc35f6,
Ogfod3, Camsap3, Lpcat2, Prkd3, Pgpep1l, Cd68, Npepps, Eef2k, Rab43, Hyal1, D330020A13Rik, Huwe1, Pdcd6ip, Tm2d2, Pex12, B930094E09Rik, Casz1, Arl13b, Lonrf1, Rpl23, Pax9, Celsr2, Itpr3, Miga2, Chchd1,
Atp5if1, Larp1, Stard7, Zbtb47, Foxa2, Tspyl1, Stk33, Fam13b, Bmal2, Nupr1, Rab34, Ranbp9, Fmr1, Ntsr2, Acacb, Lemd3, Mrpl46, Pianp, Tecpr1, Gpr156, Foxd1, Txlna, Kntc1, Serac1, Mgst3,
Cyp4f16, Ogdh, Dtd2, Zfand3, Gmpr2, Cltb, Morc1, Txnrd1, Yeats4, Zfp516, Tmem116, 9130230L23Rik, Zfp217, Srsf3, Ndufa8, 2200002D01Rik, Asah1, Slc35b3, Ggnbp2, Cacybp, Ywhaq, Aldh1l1, Abhd3, Lpar3, Sec14l5,
Lzts2, Ddhd1, Ncbp1, Prorsd1, Smc2, Taf5l, Rasl12, Smad6, Shld2, Tex264, Tsnax, Ppif, Dpy19l3, Mettl28, Pcbp2, Ctsd, Slc12a9, Tmem161b, Tbc1d14, Mlh1, Jcad, Scyl2, Rad9a, Mrpl50, Rtn3,
Lrrc2, Rev1, Axl, Cdkn3, Jak1, Cars1, Limk2, Rhbdl3, Bach1, Ascl1, Trabd, Etfbkmt, Galr3, Mrps18b, Zfp106, Trim39, Txnl4a, Atox1, Magee1, Dedd, Gtf3c5, Fbxo11, Rbis, Impdh2, Stag1,
Carmil3, Zdhhc19, Ldlrad3, Paqr9, Tenm3, Limd1, Creb3l1, Twf1, G3bp1, Gpr155, Actr2, Hspe1, Lmtk2, Tada3, Capn5, Olfml2b, Podxl2, Pdzd8, Adam19, Fxyd4, Luzp1, Grb10, Nr3c2, Rasl11b, Mcm10,
Eif3h, Nomo1, Ppie, Sox30, Cpne2, Qpctl, Jag1, Pgap1, Eva1b, Pnkp, Vrk2, Spcs2, Fndc10, Dcp1a, Xrcc2, Spg11, Chmp2b, Rhot2, Fam131c, Bhmt, Idnk, Eef2kmt, Sms, Spata6l, Henmt1,
Wbp4, Dock10, Pigo, Atf5, Nab1, Serinc2, Ngdn, Lrrc63, Elmo3, Iars2, Aprt, Ints2, Zfp82, Niban2, Sh3rf1, Ehd1, Cep290, Harbi1, F11r, Flrt2, Scn8a, Acadl, Gata3, Fbxo43, Slc25a38,
Chst12, Nup35, Cox14, Zbtb48, Vcf2, Stx1b, Top3a, Fst, Rnf19b, Kmt5b, Gin1, Itpk1, Tfcp2l1, Rsbn1l, Brsk2, Sh3bp2, Cnppd1, Usp1, Six4, Man1c1, Tmed1, Palb2, Kank3, Sema5a, Prmt3,
Tfam, Tnfrsf12a, Plxdc2, Tmem245, Meiob, Ttc7, Tspan14, Tm9sf3, Urod, Thoc2l, Actl6b, Apoe, Gcc1, Hnrnpl, Ankrd29, Rasgrf2, Cdk5rap2, Hif1an, Tfe3, Ccsap, Lpin3, Bltp1, Tex54, Fsd1l, Plekhg4,
Paqr6, Wdr33, S100a16, Serpine1, Sik2, Prxl2b, Armcx2, Rtn4r, Dnah6, Dvl3, Abo, Col25a1, Rae1, Gm10722, Pitpna, Arrdc3, Tbc1d24, Peg10, Hspa1a, Gatad2b, Cyb5d1, Prxl2c, Eif3j1, Pex3, Gab1,
Cyb5r4, Spry2, Inpp5a, Gramd4, Actn2, Msh3, Atp5mc3, Hic2, Tardbp, Pak6, Pptc7, Gm6871, Kiz, Heatr5a, Spata24, Aida, P4ha1, Mtnap1, Rbm11, Sqstm1, Hrh3, Six1, Arhgap22, Aph1b, Osbpl3,
H2-DMb2, Nckipsd, Guf1, Slc2a4, Atp6v1e1, Hecw2, Csnk1g2, Hmgb3, Tbc1d15, Traf5, Rexo5, BC024139, Map1lc3a, Tnfrsf21, Slc46a1, Amph, Prr5, Rbbp7, Clstn1, Stk40, Rab1a, Aff4, Eif3i, Arih2, Mtnd6,
Slc4a1ap, Hbb-y, Kansl2, Hmgcll1, Cbx7, Mis18bp1, Klhdc9, Hspb2, Add1, Hs3st4, Ephb6, H4c1, Rpn2, Sdccag8, Itgbl1, Gbp2, Cops8, Mllt1, Srsf4, Trim28, Senp5, Lrrc28, Gmnn, Ttc17, Myot,
Hint1, Spag7, Pcnt, Ceacam19, Pdcd4, Pygb, Adss2, Bst2, Rgs3, Nav2, Cgref1, Bhlhe40, Bco2, Katnb1, Ccdc107, Ndufb6, Lmf1, Tma16, Rbm34, Snapin, Rictor, Mga, Zfp46, Uqcrfs1, Rxylt1,
Hira, Stx4a, Gins4, Tnni1, Mdk, Emc6, Ift46, Hoga1, Sar1a, Frs2, Dnm3, Ube4b, Zfp532, Mamstr, Cadm1, Ccdc47, Mat2b, Naglu, Ap5m1, H2-Q2, Nkd1, Gaa, Cab39, Pwwp2a, Sema4d,
Marcksl1, Krcc1, Vwa5b2, 3110001I22Rik, Ppa1, Fahd1, Rassf7, Wnt8a, Pde1b, Ppm1f, Osbpl10, Tuft1, Rbbp8, Pias1, Slc25a25, Ascc3, St6galnac6, Uso1, Zzef1, Dbf4, Isoc2a, Fbxl8, Usp2, Asxl1, Fam169b,
Marchf6, Gng7, Agpat4, Pcyox1, Nherf1, Jam2, Sbno2, Tbc1d10b, Rundc3a, Htr1d, Zer1, Ehmt1, Gtf2a1l, Lipt2, Rdh10, Cyp3a13, Phtf2, Psrc1, Stat6, Med25, Tbl3, Cenpk, Pkp1, Plcg1, Ggh,
Pgls, B3gnt2, S100a6, Vps26a, Samhd1, Pik3c2b, Marchf8, Barx1, Pipox, St3gal2, Pex11b, Rpl7a, Ppfia1, Tbc1d16, Slc6a3, Ppm1g, Slc30a10, Dhrs1, Nusap1, Catsperg1, Ralb, Vps33a, Arpc5l, Pck2, Dsp,
Rhno1, Thap11, Gxylt1, Slc7a6os, Ruvbl2, Foxr1, Garem2, Qrich1, Dctn1, Ccdc121rt2, Map3k21, Eaf2, Hint3, Tom1l1, Zfp74, Itgb5, Atp6v1b2, Atxn2, Csnk2a1, Alx1, Agbl3, Ttc9, Aph1c, Vax2, E030030I06Rik,
Cul7, St8sia5, Them4, Cyp2j9, Shank3, Kpna6, Fam167a, Tmem256, Smyd3, Letmd1, Pdgfa, Fgf15, Ncoa5, Sra1, Ano10, Hps1, Hes1, Foxc1, Ssh3, Atpsckmt, Pnrc1, Lrrc8d, Ttll1, Ttll12, Peg12,
Kif20b, Ntrk1, G6pdx, Ppp1r16a, Kcnq4, Kcnk3, Cenpp, Bcorl1, Tmem131, Pdzd7, Pkn2, Zfc3h1, Tusc1, Camkv, Chst2, Brcc3, Tsga10, Arid5a, Cfdp1, Mecp2, Mrpl4, Serpinb6c, Pam16, Vwa8, Erc1,
Aven, Slc68a2, Rasal1, Ranbp2, Cpsf3, Ogfr, Aox3, Cplane2, Piga, Hdac7, Cc2d1a, Dusp7, Slc4a7, Slc22a23, Ttc16, Ubc, Plxnd1, Nudcd2, Hnrnpk, Sergef, Kctd13, Zfp708, Gnptab, Por, Smim1,
Zfp37, Ffar4, Prr19, Commd1b, Eif2b4, Ptgr2, Lrrc56, Plxnb2, Ankmy1, Rbm14, Pitpnm1, Lhx4, Glp1r, Gbe1, Spag6, Tomm5, Met, Amotl2, Rab3il1, Timm22, Gm973, Zfp277, Camsap1, Tpbgl, Prkcd,
6330409D20Rik, Phyh, Agtrap, Gng2, Klre1, Cdk9, Stk16, Prpf4b, Mrpl12, Atp9b, Apba1, Heg1, Gabrb3, Ssb, Nphs1, Uggt1, Sbno1, Tfap4, Asap2, Apobec3, Tmem63c, Sctr, Zfp667, Ercc8, Gnaz,
Usp21, Nsd2, Rgl1, Rmdn1, Cep55, Gstt1, Oaz2, Slc44a1, Dsg2, Slc9a5, Panx1, 1700102P08Rik, Hoxc12, Txnl1, Fa2h, Hpcal4, Calm3, Tmem222, Inka1, Srsf9, Trib2, Dok5, Dnmt1, Srm, Fam50a
